EPHA7
Homo sapiens, Harmonizome dataset Pathway Commons Protein-Protein Interactions

EPH receptor A7. This gene belongs to the ephrin receptor subfamily of the protein-tyrosine kinase family. EPH and EPH-related receptors have been implicated in mediating developmental events, particularly in the nervous system. Receptors in the EPH subfamily typically have a single kinase domain and an extracellular region containing a Cys-rich domain and 2 fibronectin type III repeats. The ephrin receptors are divided into 2 groups based on the similarity of their extracellular domain sequences and their affinities for binding ephrin-A and ephrin-B ligands. Increased expression of this gene is associated with multiple forms of carcinoma. Alternative splicing results in multiple transcript variants. [provided by RefSeq, Dec 2013] (NCBI Entrez Gene Database, 2045)

Link: http://www.ncbi.nlm.nih.gov/gene/2045
Set type: interacting protein
Association: protein-protein associations from low-throughput or high-throughput protein-protein interaction data
Measurement: association by data aggregation

Genes (157):
CAMK2G, TAOK3, TAOK1, PRKDC, ACVR2B, GSK3A, ACVR1, CDK3, TBK1, MAPK9, ATM, MAP1LC3A, MAPK10, SPEG, TWF1, TGFBR1, TNK1, WEE1, PAK4, LYN, STK16, CSNK1G1, TEC, EFNA1, PHKG2,
EPHA5, MAP3K11, BMPR1A, NLK, COQ8A, AFDN, EPHB3, PKMYT1, CDK1, IGF1R, PTK2B, RPS6KA4, CDK2, FYN, UBC, AAK1, CDC42BPA, PIP4K2C, MAP4K5, MARK2, TYK2, PRKCD, FGR, RHOC, RHOB,
SRC, TNK2, CAMK2D, MARK4, SGK1, GAK, IKBKE, RHOA, CHEK1, FRK, JAK1, AURKB, MAP2K2, RAC1, TESK2, MAP3K3, PTK6, EFNA3, RPS6KA3, ABL2, FES, SLK, NEK11, EFNA2, YES1,
ZNF267, TRRAP, CSNK1D, EIF2AK4, ARAF, SIK2, EFNA4, PDPK1, ABL1, PRKCG, SIK3, MAP3K2, BMP2K, SYK, CSNK1G2, RPS6KA6, SDCBP, RIPK2, HCK, PRKCA, PRKD2, KIT, PRKAB1, ULK3, ATR,
CAMK2A, GNB1, RPS6KA1, MAPK8, ACVR2A, LIMK2, VAV2, CAMKK2, CDK12, ATP5F1A, TRIM28, CSNK1A1, CSNK2A2, CSNK1E, DCLK3, PTK2, EPHB4, CDK9, MAPK15, CSNK1A1L, BRD3, EPHB2, CSK, NGEF, BRAF,
PKN3, CAMK2B, GSK3B, BCR, ROCK2, MAP4K2, FER, MAPK3, EIF2AK1, EPHB1, MAP3K4, CDK7, VAV3, EFNA5, DDR1, MELK, CDK5, EPHA2, PIK3C2A, INSR, MAPK14, BLK, CSNK1G3, MAPK1, PLK4,
CSNK2A1, PRKAA1, EPHA3, PLK1, MTOR, AURKA, NEK9
